# positive regulation of cell volume

Organism: Rattus norvegicus
Source: Gene Ontology annotations
Aspect: biological process
Evidence codes: IMP mutant phenotype

Any process that increases cell volume.

Genes annotated directly (1):
- Slc12a2 (solute carrier family 12 member 2): involved in, IMP PMID:15284343

Identifier: GO:0045795
Parent terms: is a cell volume homeostasis
